female breast cancer
Saccharomyces cerevisiae S288C, Alliance of Genome Resources disease annotations

A breast cancer that develops from breast tissue in females.

Identifier: DOID:0050671
Parent terms: is a breast cancer
Evidence codes: IEA electronic annotation

Associated genes (3):
- DUN1 (serine/threonine protein kinase DUN1): implicated via orthology, IEA based on CHEK2 (Hsa)
- RAD30 (DNA-directed DNA polymerase eta): implicated via orthology, IEA based on POLH (Hsa)
- TEL1 (DNA-binding protein kinase TEL1): implicated via orthology, IEA based on ATM (Hsa)
